Transcription factor: CXXC5 (CXXC finger protein 5)
Species: Homo sapiens
Database: ChEA3 tissue library, prostate
Content: genes co-expressed with the factor in samples of this tissue

Co-expressed genes (300):
DNAJB2, VAMP8, SDC2, PPM1M, CNPPD1, CRELD1, DCLK2, GMPPA, APBB3, SERPINB6, LTC4S, B4GALT7, TMEM131L, EEIG1, ARHGAP4, UBE2QL1, IP6K2, GORASP1, LYPD6B, DNPEP, NEU4, TLR9, HPGDS, IL17RC, CRACDL,
RUFY1, VMA22, OLIG1, TLX3, CCNI, TOM1, CTSE, RP5-874C20.7, TMEM150A, ROGDI, P4HTM, SUSD4, LY86, LZTS1, ZFAND2B, UBA7, EPHB3, RAB25, SUCNR1, RP11-546B8.6, DUSP22, RGL2, NDUFA2, MRAS, TMEM175,
COL23A1, BTN3A3, AC009014.3, PARP3, ACAA1, KLHDC8B, ABHD14A, CACNA2D2, CMAHP, VGLL4, TMEM108, RP11-330H6.5, EMC3, PCDHB4, TMEM132E, SIGIRR, TSPAN1, OST4, EPCAM, TIFAB, PRSS29P, IDUA, POU2F3, ALOX5, CCNP,
NREP, PDCL3P4, SEMA3G, ATP6V0E1, AFP, MAPRE3, REG4, CNR1, MYL5, RP11-281O15.7, SPATA9, TMC4, MGST2, TREX1, VANGL2, HCK, AC110615.1, ATP2A3, CLDN22, THPO, CIRSR, NCF4, AMT, NKAPL, OLIG2,
AVPR2, PKDCC, EIF2B4, PIGZ, HDAC11, SLC25A38, ADAMDEC1, DGKI, CBFA2T3, RAB24, TNFSF15, EFNA1, CTDSP1, HTR3E, CERS4, GPR150, UGT3A2, STK11IP, LAMB2, ALLC, CD14, TMEM176B, ZNF703, WDR6, FAM193B,
RAMP3, H3C6, CEACAM19, PCDH12, GPR27, HOXA2, GDF9, RASL11B, RP4-800G7.2, SLC4A3, ABLIM2, UCP2, RGS13, TREM2, CPA3, TAS2R38, IL17RB, ZFP2, SPINK8, CNPY1, TBC1D17, PSD2, RP5-966M1.6, POU2AF2, CFAP184,
PCOLCE, NRROS, AC132008.1, ZG16B, IRX2-DT, PIK3R5, CATSPER3, CPB1, NMNAT3, RPLP1P6, CSF1R, WFS1, AGR3, TCTA, CFAP96, PNKD, TMPRSS6, MTND4LP26, ATOH8, TEX264, DKK2, CORO2B, HESX1, CYRIA, ARNT2,
TIMD4, LTO1P1, HMGB3P22, PTOV1, RP1-302G2.5, STARD10, RP11-331N16.1, HMX3, RP1-130G2.1, PLA2G4A, ILDR1, FBXL5, OGDHL, SLC41A3, PLAC8L1, ZNF692, TMEM176A, BMX, RP5-1187M17.10, GSTK1, RP11-798K23.5, CD200R1, RPL7P18, ACTR1B, CYSTM1,
DCLK3, RNASET2, TTC23L, HEPACAM2, CWH43, KLHDC7B, RP11-72M10.4, GAL3ST4, KCNS3, LRCH4, BRK1, RNF123, RGS21, TUBB2B, CDO1, PARP12, TYRP1, TMEM214, ARL6IP5, NME5, CD86, EEPD1, TEX44, NOXO1, PDE2A,
COLQ, HMX2, SLC37A1, RP11-83A24.1, NUDT9, SAP25, MTCO3P9, RNF130, ZNF513, FCER1G, TMEM198, TSTD1, DPYSL5, DELE1, LIN28B, IGHV5-78, DAZ2, CLSTN3, CTD-2195M15.1, LARP1P1, PTPN23, ZBTB49, STBD1, STAP2, IRAG2,
DDTP1, GFRA3, COL9A3, SPIB, MAN2B2, SLC6A7, TMCC1, RP11-529F4.1, USP4, AGR2, IGIP, THNSL2, CAMLG, CRIP1, SLC40A1, CTD-2015H6.2, ZNF603P, ZNF366, ZNF775, SEMA5B, CYFIP2, SERPINF2, ST3GAL5, ZBTB47, DTNB,
SPARC, RPL34, AC011380.8, CREB3L4, RXFP3, PCDHGA3, TMIE, PCBP4, TXNDC15, KAT2B, BNIP5, ANKRD36P1, TRPM5, AVIL, MAP6D1, FAM43A, CFAP100, PTRHD1, PRSS45P, NAGK, AC007679.4, LAPTM4A, MEGF10, GIMAP6, ARVCF
